# phospholipase C-activating dopamine receptor signaling pathway

Organism: Rattus norvegicus
Source: Gene Ontology annotations
Aspect: biological process
Evidence codes: IBA biological aspect of ancestor; ISO sequence orthology

A phospholipase C-activating receptor G protein-coupled receptor signaling pathway initiated by dopamine binding to its receptor on the surface of a target cell, and ending with the regulation of a downstream cellular process, e.g. transcription.

Genes annotated directly (8):
- Drd1 (dopamine receptor D1): acts upstream of or within, ISO | involved in, ISO
- Drd2 (dopamine receptor D2): acts upstream of or within, ISO
- Drd4 (dopamine receptor D4): involved in, ISO
- Gna11 (G protein subunit alpha 11): acts upstream of or within, ISO | involved in, IBA
- Gna14 (G protein subunit alpha 14): involved in, IBA
- Gna15 (G protein subunit alpha 15): involved in, IBA
- Gnaq (G protein subunit alpha q): acts upstream of or within, ISO
- Nherf1 (NHERF family PDZ scaffold protein 1): acts upstream of or within, ISO

Identifier: GO:0060158
Parent terms: is a phospholipase C-activating G protein-coupled receptor signaling pathway; is a G protein-coupled dopamine receptor signaling pathway
